Pathway: D-galactose degradation V (Leloir pathway)
Species: Saccharomyces cerevisiae
Database: YeastCyc, ConsensusPathDB

Genes (5):
- PGM1 (phosphoglucomutase PGM1)
- PGM2 (phosphoglucomutase PGM2)
- GAL10 (bifunctional UDP-glucose 4-epimerase/aldose 1-epimerase)
- GAL7 (UDP-glucose:hexose-1-phosphate uridylyltransferase)
- GAL1 (galactokinase)
